Impaired exercise tolerance
Homo sapiens, DisGeNET, all sources

UMLS: C0424551
Class: Finding

Score 0.1 to 0.3 (76):
ACTA1, SLC25A4, ATP5F1D, BCS1L, C1QBP, COL13A1, COX6B1, COX8A, COX10, DMD, DNA2, ENO3, GYS1, HADHA, HADHB, HINT1, LAMP2, LDHA, MT-CYB, MT-TE, MT-TG, MT-TK, MT-TN, MT-TS1, MYH7,
NEB, NDUFS4, PFKM, PGAM2, PGK1, PGM1, PHKA1, POLG, SCO1, SDHA, SDHD, SLC18A3, TAFAZZIN, TK2, TOP3A, TPM2, TPM3, FARSB, KLHL41, POPDC1, POLG2, FASTKD2, ISCU, ACAD9, GMPPB,
RRM2B, YARS2, TACO1, AGK, TMEM126B, TWNK, COQ8A, PNPLA2, TRMT5, FLAD1, PUS1, SLC25A32, COA8, MYPN, COX14, MGME1, COX20, MTFMT, RSPH9, RNASEH1, CAVIN1, RSPH4A, KBTBD13, CHCHD10, SDHAF1,
PET100
